hyperekplexia 4
Drosophila melanogaster, Alliance of Genome Resources disease annotations

A hyperekplexia that is characterized by extreme hypertonia, stiff and rigid appearance and that has material basis in homozygous mutation in the ATAD1 gene on chromosome 10q23.

Identifier: DOID:0080581
Synonyms: ATAD1-related condition; HKPX4
Parent terms: is a autosomal recessive disease; is a hyperekplexia
Evidence codes: IEA electronic annotation

Associated genes (2):
- CG4701 (uncharacterized protein): implicated via orthology, IEA based on ATAD1 (Hsa)
- nmd (no mitochondrial derivative): implicated via orthology, IEA based on ATAD1 (Hsa)
